fatty acid alpha-oxidation
Homo sapiens, Gene Ontology annotations

A metabolic pathway by which 3-methyl branched fatty acids are degraded. These compounds are not degraded by the normal peroxisomal beta-oxidation pathway, because the 3-methyl blocks the dehydrogenation of the hydroxyl group by hydroxyacyl-CoA dehydrogenase. The 3-methyl branched fatty acid is converted in several steps to pristenic acid, which can then feed into the beta-oxidative pathway.

Identifier: GO:0001561
Parent terms: is a fatty acid catabolic process; is a fatty acid oxidation
Aspect: biological process
Evidence codes: IBA biological aspect of ancestor; IDA direct assay; IEA electronic annotation; ISS sequence or structural similarity; TAS traceable author statement

Genes annotated directly (7):
- HACL1 (2-hydroxyacyl-CoA lyase 1): involved in, IDA PMID:10468558; IDA PMID:15644336; IDA PMID:21708296; IDA PMID:28289220; 2 more
- PHYH (phytanoyl-CoA 2-hydroxylase): involved in, IDA PMID:16186124; IDA PMID:9326939; IEA; IBA
- SLC25A17 (solute carrier family 25 member 17): involved in, TAS
- SLC27A2 (solute carrier family 27 member 2): involved in, IDA PMID:10198260; TAS
- HACL2 (2-hydroxyacyl-CoA lyase 2): involved in, IDA PMID:28289220
- HAO1 (hydroxyacid oxidase 1): involved in, IDA PMID:18215067
- PEX13 (peroxisomal biogenesis factor 13): involved in, ISS
